GTPase activity
Mus musculus, miEAA, miRPathDB GO Molecular function mature

microRNAs (2):
- mmu-miR-3093-5p
- mmu-miR-710
